microRNA set: negative regulation of phosphatidylinositol 3-kinase signaling
Species: Homo sapiens
Database: miEAA, miRPathDB GO Biological process mature

microRNAs (9):
- hsa-miR-32-5p
- hsa-miR-206
- hsa-miR-4700-5p
- hsa-miR-152-3p
- hsa-miR-543
- hsa-miR-29a-3p
- hsa-miR-4667-5p
- hsa-miR-8089
- hsa-miR-214-3p
